spondylometaphyseal dysplasia Sedaghatian type
Xenopus laevis, Alliance of Genome Resources disease annotations

A spondylometaphyseal dysplasia characterized by neonatal lethality, severe metaphyseal chondrodysplasia with mild limb shortening, platyspondyly, delayed epiphyseal ossification, irregular iliac crests, pulmonary hemorrhage, severe hypotonia and cardiorespiratory problems that has material basis in homozygous or compound heterozygous mutation in the GPX4 gene on chromosome 19p13.3.

Identifier: DOID:0112298
Synonyms: Lethal Metaphyseal Dysplasia; Metaphyseal Chondrodysplasia, Congenital Lethal; Sedaghatian Chondrodysplasia; SMDS
Parent terms: is a autosomal recessive disease; is a spondylometaphyseal dysplasia
Evidence codes: IEA electronic annotation

Associated genes (2):
- gpx4.L (glutathione peroxidase 4 L homeolog): implicated via orthology, IEA based on GPX4 (Hsa)
- gpx4.S (glutathione peroxidase 4 S homeolog): implicated via orthology, IEA based on GPX4 (Hsa)
